Organism: Homo sapiens
Source: DisGeNET, all sources
Class: Mental or Behavioral Dysfunction

Score 0.1 to 0.3 (6):
FLNB, RASGRF2, FXR1, ABCG1, ATP8A2, SOX2-OT

Disease: Other eating disorders
UMLS: C0029587
